Disease: generalized epilepsy with febrile seizures plus
Species: Mus musculus
Database: Alliance of Genome Resources disease annotations
Description: An generalized epilepsy that is characterized by febrile seizures often with accessory afebrile generalized tonic-clonic seizures with childhood onset.
Identifier: DOID:0060170
Synonyms: GEFS+
Parent terms: is a Febrile Seizures; is a Idiopathic Generalized Epilepsy
Child terms with annotated genes: generalized epilepsy with febrile seizures plus 2 (10); generalized epilepsy with febrile seizures plus 10 (1); generalized epilepsy with febrile seizures plus 9 (1); generalized epilepsy with febrile seizures plus 1 (1)
Evidence codes: IEA electronic annotation; TAS traceable author statement

Associated genes (14):
- Gabrd (gamma-aminobutyric acid (GABA) A receptor, subunit delta): implicated via orthology, IEA based on GABRD (Hsa)
- Gabrg2 (gamma-aminobutyric acid type A receptor, subunit gamma 2): implicated, TAS (Gabrg2<tm1.2Rmac>) PMID:33582225
- Scn10a (sodium channel, voltage-gated, type X, alpha): implicated via orthology, IEA based on para (Dme)
- Scn11a (sodium channel, voltage-gated, type XI, alpha): implicated via orthology, IEA based on para (Dme)
- Scn1a (sodium channel, voltage-gated, type I, alpha): implicated, TAS (Tg(Scn1a*)RH9Aesc) PMID:19409490; TAS (Scn1a<tm1.1Aesc>) PMID:20100831 | implicated via orthology, IEA based on SCN1A (Hsa), para (Dme)
- Scn1b (sodium channel, voltage-gated, type I, beta): implicated, TAS (Scn1b<tm1.1Bion>) PMID:20628201
- Scn2a (sodium channel, voltage-gated, type II, alpha): implicated via orthology, IEA based on para (Dme)
- Scn3a (sodium channel, voltage-gated, type III, alpha): implicated via orthology, IEA based on para (Dme)
- Scn4a (sodium channel, voltage-gated, type IV, alpha): implicated via orthology, IEA based on para (Dme)
- Scn5a (sodium channel, voltage-gated, type V, alpha): implicated via orthology, IEA based on para (Dme)
- Scn7a (sodium channel, voltage-gated, type VII, alpha): implicated via orthology, IEA based on para (Dme)
- Scn8a (sodium channel, voltage-gated, type VIII, alpha): implicated via orthology, IEA based on para (Dme)
- Scn9a (sodium channel, voltage-gated, type IX, alpha): implicated via orthology, IEA based on para (Dme)
- Slc32a1 (solute carrier family 32 (GABA vesicular transporter), member 1): implicated via orthology, IEA based on SLC32A1 (Hsa)

Further genes annotated to more specific terms (2):
Hcn1, Stx1b
